RHOXF2B (Rhox homeobox family member 2B)
Homo sapiens, ChEA3 tissue library, lung

Content: genes co-expressed with the factor in samples of this tissue

Co-expressed genes (300):
GCNT4, RP11-451G4.2, RHOXF2, TDRD12, SLC60A2P1, HRK, RP11-331O9.2, GABBR2, SLC2A4, RAD52, ZNF280B, RP11-820K3.2, CTC-457E21.7, RP11-290O12.1, CTD-2085J24.5, CEP41, RP11-162D9.1, FGF12, IGLVI-42, CTC-258N23.3, RP11-373F14.1, ELOCP4, RP4-655C5.7, RP11-483E23.10, RP11-564H18.1,
RP11-373F14.2, IGLV3-31, RP11-160K17.1, RP11-441G8.1, RP11-586K12.7, TSPY16P, USP9YP24, TSPY21P, IGHD2OR15-2A, IGHD2OR15-2B, CH17-184J24.5, AC005042.1, AC006499.9, AC008622.1, AC008641.1, AC011380.1, AC012363.1, AC015818.6, AC016734.1, AC018902.1, AC022210.1, AC026449.1, AC055866.1, AC063956.1, AC063956.2,
AC069499.1, AC073130.2, AC104581.1, AC105009.1, AL049872.1, AL135842.1, AL138751.1, AL158839.1, AL356135.1, AP001888.1, CH17-184J24.2, CH17-184J24.3, CH17-184J24.4, CH17-220P3.1, CH17-220P3.2, CH17-220P3.3, CR759815.1, CR847794.1, GU182354.3, GU182354.5, GU182358.3, IGHD1-1, IGHD1-14, IGHD1-20, IGHD1-26,
IGHD1-7, IGHD1OR15-1A, IGHD1OR15-1B, IGHD2-21, IGHD4-11, IGHD4-17, IGHD4-23, IGHD4-4, IGHD4OR15-4A, IGHD4OR15-4B, IGHD5-12, IGHD5-18, IGHD5-24, IGHD5-5, IGHD5OR15-5A, IGHD5OR15-5B, IGHD6-13, IGHD6-19, IGHD6-25, IGHD6-6, IGHD7-27, IGHVIII-22-2, NMTRS-TGA3-1, RP1-66C13.2, RP11-1437A8.2,
RP11-145M9.2, RP11-147B8.3, RP11-157B13.10, RP11-23E10.5, RP11-324E6.8, RP11-453N3.7, RP11-467N20.8, RP11-468N14.8, RP6-166C19.17, RP6-166C19.18, RP6-166C19.20, RP6-166C19.23, TRBD1, TRDD1, TRDD2, TRDD3, TRIM60P10Y, WI2-1043J20.1, RP11-1236K1.11, RP11-483E23.12, RP11-536P16.11, IGLVVII-41-1, RP11-32B5.4, CTD-2579N5.4, RP5-1014O16.9,
PNPLA4P1, AC010086.5, CTD-3216D2.4, ELOCP14, ELOCP7, RP11-809F4.4, RP11-395E19.5, RP11-450H5.3, RP1-66C13.1, WI2-2221J1.1, RP11-401E14.3, RP11-1437A8.7, RP11-23E10.7, USP9YP17, RP11-733D4.2, TRBV5-2, RP11-790L1.3, MTND1P1, RP5-1114G22.1, RP11-541G7.4, IGHD3OR15-3A, IGHD3OR15-3B, RP11-110F24.1, ELOCP13, KRTAP9-10P,
USP9YP22, MTCYBP6, RP1-37N7.7, CTD-2526L21.2, AC097463.2, MTND3P3, RP11-435I10.6, IGHVIII-5-1, GNG5P5, IGHVII-1-1, RP11-485B17.12, AL162426.1, AP000457.2, RP11-5C23.4, TRIAP1P1, MTND4LP25, RP11-296L20.1, RP11-586K12.5, IGHVIII-67-3, BPY2DP, RP13-526J3.1, RP11-24P24.1, AC126407.1, RP1-60G11.1, RP11-863N1.4,
RP11-344N17.13, AC127391.3, HMGB1P22, SNX3P1Y, AC009491.1, SNRPGP7, RP11-31A23.1, RP11-25L5.2, RP11-567B20.1, DLGAP5P1, RP11-281H11.2, ELOCP5, MTCO1P56, RP11-213N20.1, RP11-1299A16.1, RP11-338I24.1, RP4-562D20.2, FAM90A22, RP5-1021I20.7, RAB9AP1, RAB9AP3, IGLVVI-22-1, OR7G15P, CT476828.1, CT476828.10,
CT476828.12, CT476828.13, CT476828.14, CT476828.16, CT476828.17, CT476828.18, CT476828.19, CT476828.2, CT476828.23, CT476828.24, CT476828.25, CT476828.3, CT476828.4, CT476828.6, CT476828.9, RP11-552E4.4, RP11-108F14.1, RP11-492L8.1, RP13-483F6.2, FXYD6P3, RP11-397K18.1, RP11-17E15.1, C2orf69P4, OR4X7P, CYP3A137P,
RP11-109F19.1, CHEK2P4, IGLJ4, RP11-139F9.1, AC027124.3, TSPY18P, TSPY19P, KRTAP19-10P, RP11-474O21.2, HNRNPDLP3, CYP2C59P, CTD-2230M5.1, RP11-654C22.1, RP11-359P18.6, RP11-421B23.2, RP11-157B13.1, RP11-157B13.14, TSEN15P3, DEFB108A, RP11-686N4.1, AC137527.2, RP11-543F8.3, SS18L2P2, MRPS18BP1, RPS29P26,
GS1-466O4.5, RP11-23B5.2, AL133475.1, TRAPPC2P4, AC008834.2, RP11-74M13.3, CYP3A54P, RPS27P18, KRTAP20-4, MTND3P8, UBE2V1P10, RP11-1O2.2, DEFA11P, AC010154.2, RP11-657G5.2, AC087499.8, RP13-34L8.7, AC017019.1, KRTAP19-2, RPL18AP17, RP11-118M12.1, TTC39C, RP11-762J3.1, GU182339.6, RP1-85D24.4,
AC087651.2, ZYXP1, RP11-275O4.4, RP3-491M17.1, RP11-161P17.2, RP11-147B8.2, RP11-448N11.3, MRPL57P1, IGLVIV-53, RPL35AP12, CT476828.15, CT476828.7, CT476828.8, RP11-164O23.5, GS1-115M3.4, RP11-358N4.5, IGHVII-67-1, HLA-DQB3, USP9YP33, RP5-824H1.1, GNG5P1, RP11-267M23.5, RP11-483E23.7, TRAPPC2P3, USP9YP18
